Organism: Xenopus laevis
Source: Gene Ontology annotations
Aspect: molecular function
Evidence codes: IEA electronic annotation

Genes annotated directly (1):
- dctd.L: enables, IEA

GO term: dCMP deaminase activity
Catalysis of the reaction: dCMP + H2O = dUMP + NH4+.
Identifier: GO:0004132
Parent terms: is a hydrolase activity, acting on carbon-nitrogen (but not peptide) bonds, in cyclic amidines; is a deaminase activity
